ZNF219 (zinc finger protein 219)
Homo sapiens, ChEA3 tissue library, circulatory

Content: genes co-expressed with the factor in samples of this tissue

Co-expressed genes (300):
DNAJC4, RNF208, ZNF358, PLCD3, FAM171A2, MINK1, FAM167B, ZNF524, DLG4, TMEM94, CLEC4GP1, TMEM79, DYRK1B, ZNF575, SAXO4, FOXO6, CCDC106, NME3, PTOV1, ZDHHC1, CDH24, SGSM2, ANO8, SGSH, GNB3,
TCF15, FAAP100, OPRL1, ULK1, CASKIN2, MST1, MARK4, PLXNB3, SHC2, GPR162, FIGNL2, WDR24, SPPL2B, ZNF775, SAMD10, ZNF76, MXD4, DUSP8P5, WBP1, TMEM150A, BBC3, TUBG2, ZBTB45, PLD3, ZMIZ2,
NPDC1, PACS2, NHSL3, LRFN3, CLDN15, CCDC159, CACFD1, ENGASE, ZNF580, VWCE, CTXN1, RFNG, ZNF865, ABHD8, PIP5K1C, TSPAN11, MIF4GD, SCX, GGA3, SLC26A11, ZNF579, NUCB1, ADAMTS7, MVB12A, ZNF771,
MYPOP, SH2B1, TEPSIN, ZDHHC8, ZNF428, MFAP2, TMEM259, WDTC1, ZNF513, ZBTB12, PIGZ, ABHD17A, NLGN2, ZNF687, SLC33A2, GAA, SAMD14, BCAM, BTBD2, PRKAR1B, AC002398.9, CPSF1, VPS9D1, CDC42EP5, MAP1LC3A,
MPND, HSPA12B, NCKAP5L, PIDD1, MAP2K7, MED25, HDAC7, XRCC1, CERS1, ZNF444, RP11-274B21.3, FCGRT, SLC25A6, GRN, RFX1, RP11-949J7.8, SLC12A9, CIC, CLSTN3, HDAC10, PSKH1, POLL, SGSM3, TMEM25, ARRDC1,
CMTM1, TACSTD2, MMP25, SLC45A1, ACBD4, FAM234A, ACSF2, AC129492.1, CLCN7, TM7SF2, KAT2A, RHPN1, RGS11, TMEM129, TBC1D17, ZFTRAF1, EVI5L, MTA1, NPEPL1, IDUA, USP21, HSD17B14, EFNA4, AC018755.16, PCSK4,
LRP5, ZNF467, SLC16A11, HSD11B1L, MTMR9LP, CHAD, LTBP3, SHARPIN, PDK2, ZNF581, PPP1R37, TCEA2, SCNN1D, FAM3D, PGLS, CBARP, UBALD1, SLC25A35, TMEM240, NISCH, TSPAN9, MBOAT7, PPT2, FHIP2B, TRPV4,
PLTP, LMNTD2, PCGF2, TBC1D3D, CEL, JMJD7, RAB11FIP3, HES7, HSD17B1, CCDC85B, SCRN2, ZNF446, WFS1, CASTOR1, USP20, RNPEPL1, TNFSF12, AK1, MAP3K10, RP11-565P22.6, NOP53, HSF1, RNF44, EFNA3, SPATA20,
MAN2B1, GAMT, PRRG2, SLC9A5, SEMA4G, CHADL, TTC36, MED15, SPHK2, FBXL9P, SYNGR1, SSBP4, PIGQ, HCFC1R1, RP4-583P15.15, KCND1, TBC1D22A, MICALL2, TNK2, KLC4, RP11-599B13.6, AC004951.5, C17orf67, FAM89B, UCN,
PRICKLE4, TRIM74, CUEDC1, CC2D1A, HSD17B1P1, THTPA, CYB5D2, BAHD1, EXD3, NOS1AP, LRRC75B, MVB12B, RAI1, GPAA1P1, MIR1199, BORCS6, EPN1, ANKRD13B, VPS37D, ASPDH, KANK3, JUP, GRAMD1A, ARMC7, RP11-302M6.4,
GLI4, RP11-5A19.5, TMUB2, PWWP2B, CCDC120, MAPK8IP3, ADGRL1, TMEM253, KLHDC9, SNRNP70, HOXA6, HSD17B8, IGSF23, MOSPD3, DNAJC30, LDB1, AC009336.19, C20orf96, IL17RC, HOXB8, MCRIP1, TRMT2A, CAMTA2, MLLT1, NAA60,
INPPL1, CHMP6, NAT14, ABCG4, ZBTB7B, TSPEAR, P3H3, THAP8, C1orf226, NYAP1, CCDC183, MEF2B, TAFAZZIN, CTA-963H5.5, DAB2IP, DTX2P1, LMTK3, ZNF768, LTB4R2, CUEDC2, PHOSPHO1, SULF2, ACAP3, SPATC1L, SIX5
